Organism: Arabidopsis thaliana
Source: AGRIS AtRegNet (part 4 of 4)

DAP-seq targets, PMID 27203113, continued:
AT5G45780, AT1G41770, AT4G05631, AT2G28040, CTEXP, IMPL1, AT5G05750, AT3G57940, AT2G34670, AT2G26780, AT5G60670, SEP1, HGO, AT3G23690, AT1G44940, LHT1, MYB55, BAS1, AT5G42955, AT5G28773, AT5G67170, PEL3, AT5G51250, AT1G12390, AT1G63105,
AT1G11970, AT1G15175, AGP21, AT5G65900, MYB31, AT3G22160, AT1G67400, GA20OX3, GR, ABCI10, AO, AT4G32820, AT3G48710, pPLAIIIbeta, ACS7, AT1G26140, CBF1, AT5G48110, MYB21, ARI13, AT1G33600, AT5G61220, HERK1, UXS5, RPP13,
NFD1, RLP13, AT3G17130, FLR1, AT3G47150, AT5G50940, PEX10, AT5G48640, AT1G34270, UGP1, AT1G68810, AT2G02103, AT4G31640, AT2G28360, AT1G42700, AT2G29810, FACT, VHA-A2, AT5G33533, AT3G23245, AT5G57960, AT4G12230, AT5G05100, WEB1, AT4G21140,
PTAC7, AT3G06640, AT4G01355, AT5G51840, PHT3;3, AT2G24513, IAA13, MIZ1, TIM17-2, SAL2, AT3G13480, AT3G50560, AT4G12790, UMAMIT31, TRM11, CDKB1;2, SAG21, SR1, CYP705A5, AT5G21280, AT2G17525, GR-RBP3, CHR42, AT1G68260, AT2G37435,
AT2G47250, AT5G33806, TRY, AT1G51930, RALFL34, SAUR63, TSF, OFP3, AT2G25735, 3BETAHSD/D1, AT5G48240, TUB5, WAG2, AT1G28090, CSN6A, AT5G46680, AT5G38035, AT3G18773, AT1G29460, AT3G59415, AT1G21090, AT3G46400, AT5G28463, AT1G15650, DL1C,
STT3B, AT5G43745, SYP32, AT5G12940, AT5G25360, AT2G44065, NAC050, AT5G54531, AT5G38640, TH7, AT3G10530, RCAR3, CSD2, AT5G20130, OFP7, AT2G41170, AT5G45060, AT5G60140, AT2G01680, AT4G32915, ABCG33, AT4G05635, AT1G35333, AT5G26330, AT2G02900,
BSK1, AT4G06525, RPS4, AT3G07350, AT4G06196, AT1G42980, AT2G01440, IMPA-5, DPE1, AT1G52347, CAD6, AT5G64342, AT4G00670, NAKR2, AT1G23180, RPL24, MKK10, XYL4, AT3G63320, AT1G71150, AT1G62920, AT4G39230, AT3G52530, AT4G07408, AT1G04490,
PEPKR1, AT3G42280, DRH1, AT4G04630, AT2G30670, AT1G76450, AT2G13274, AT1G46552, GSL03, RLP21, MIR397a, PLA2-ALPHA, AT5G57887, AT4G34760, EXO70H1, AT3G54000, CPK28, maMYB, CSLE1, HSP81-2, OHP2, AT5G66490, AT4G23340, AT1G15740, HSF1,
LCR41, AT4G01245, MYB43, ECT8, AT1G03250, AGL15, ATR1, SDG2, AT2G19290, AT3G19530, PARG2, AFH14, AT4G15010, AT2G35810, AT3G23200, MES1, AT2G39100, PLC8, AT1G55140, AT1G12790, AT4G02300, AT3G61270, EMB506, SDH5, AT5G23410,
AT5G51195, LCR50, AT3G48346, AT3G04250, NAC080, AT1G54355, AT5G07360, AT1G70950, AT3G26085, ROC7, AT2G35290, AT3G18700, AT4G16430, AT5G35420, AT2G24020, AT4G10000, AT5G22530, AT3G09670, AT4G04120, AT2G45810, BGLU47, AT1G60690, AT2G20463, AT5G06770, AT4G10596,
NSI, AT3G25120, AT2G13469, WDR5b, TOC132, HSFA1D, AT1G48280, AT4G11500, AT3G63040, AT2G10000, AT3G28780, AT1G18830, LAP5, MIR399c, AT1G49380, AT1G18810, AT2G21780, AT4G13630, AT2G03010, AT5G03890, AT1G64385, AT3G57820, AT1G65365, AGL55, NUA,
CPK32, UBP6, YSL6, MIR156a, SKU5, CYP71B33, AT3G20790, AT3G55180, XYL1, AT4G10790, AT3G14190, AT2G32820, ATCES1, ASG2, AT1G11915, BGLU16, COV1, Hsp89.1, AT3G49400, SCD1, SDG38, AT2G30766, AT1G55546, AT3G13205, MAKR4,
HYR1, ABCB11, IPT7, ABCA12, AT4G06684, AT2G40020, AT5G25050, AT5G17130, AT2G26455, DAW1, AT5G23250, CAX11, AT4G31410, AT5G20200, AT2G14115, AT1G52000, AT4G15860, AT4G20770, AT4G14420, AT5G63000, CSA1, AT5G32800, DOGT1, AT1G17600, AT3G61690,
JAZ11, AT2G41710, PRA1.B1, AT5G67265, AT2G23830, MIR157c, EMS1, AT3G04650, PSB29, WAK3, AT1G48720, MYB63, AT1G36070, SQD1, AT1G63470, AHL22, AT3G14870, AT4G11270, QQT2, AT2G45670, AT4G09940, AT3G30170, AT4G33140, AT2G18910, AT1G18335,
FH3, AT4G06550, AT4G33160, AT1G48550, ERD4, SAMC1, AT5G11640, AT2G33170, TLP5, AT3G03430, UBQ12, AT2G21290, PAA1, RPB5E, AT2G04235, AT2G43760, AT4G17700, SDN2, GRP9, AT3G16650, SAD2, AT1G75360, AT3G18350, AT5G19670, OFP1,
PBA1, EXPB3, AT1G72852, AT1G13930, AT5G61228, AT1G14580, CYP704B1, AT1G30700, AT3G24513, AT5G43420, AT5G53930, AT1G03370, AATP1, AT2G04700, EIF2, AT1G67650, AT3G54880, SKL1, AT1G62090, AT3G02690, AT5G40110, AT5G59260, AT2G27460, AT1G49900, PUM11,
AT5G43640, AT5G28180, DRB3, AT1G17255, PIT1, FAS1, EMB1691, SMT2, AT1G73580, AT4G22860, MAP1D, AT5G23710, AT4G08960, AT1G75720, bZIP19, AT4G06654, ATPMEPCRC, AT2G37130, AT3G45930, AT3G48800, AT4G20840, UMAMIT12, FTSH11, AT2G47480, ATGLR1.2,
AT5G13250, AT5G34837, SQP1, AT5G19840, VFB2, AT1G23530, QWRF4, AT1G71730, NF-YA10, NET4A, AT2G16367, BLI, MIR167b, AT2G03510, EMB2729, AT1G33270, SCAMP5, AT5G47380, AT1G76740, ROS3, AT4G16680, AT1G71200, TSC10B, CDPMEK, AT5G57655,
AT2G46420, ELO1, AT5G35860, TI1, GT18, AT2G05360, AT2G19120, SUS2, ROPGEF14, PMEPCRA, AT1G79540, AT5G56350, AT2G25790, AT2G05040, AT2G41160, AT2G11640, AT3G52640, AT2G20350, NFS1, AT1G56500, AT2G27980, MEF20, AT5G27330, PRA1.G2, AT3G13180,
AT1G51790, AT1G09980, RTFL19, AT5G18360, AT2G21110, AT4G08345, AT1G52085, AT4G03873, AT4G13800, AT5G14450, ACS, AT2G28660, PG2, AT3G04920, AT5G01650, MYB86, AT1G33230, RAN3, AT4G14460, ZIP2, AT3G13340, AT4G16330, ORTHL, AT2G28085, AT5G67455,
AT1G49245, AT1G43300, AT2G27330, PAS1, AT4G22470, RAB7B, AT1G75980, AT3G09863, AT4G09580, ALDH7B4, AT3G27040, AT3G27110, AT2G47320, LSM2, RLP25, AT5G59000, AT1G53410, AT3G30300, 5PTASE11, RIP4, AT1G54500, AT3G11630, FAP1, PHO2, AT5G34965,
ACS5, AT1G59880, AT1G36150, POLH, AT3G62510, NRPB2, AT5G05230, CHAL, AT4G13840, AT1G31900, AT2G20465, AT1G70720, TIL1, AT5G34930, AT1G27520, DRG1, AT4G01410, CYP76C6, AT2G07455, AT5G66310, BBX32, TCP15, AGL77, AT5G08520, BIM1,
UBC20, AT4G24410, AT2G01710, LARP6a, AT2G36130, ASY1, SK21, scpl44, BAG4, OPT7, AT1G43140, AT4G15240, AT4G25400, NTL8, AT5G33075, AT2G20470, CYP51G1, AT5G56610, AT5G10525, DEL2, AT3G24600, ZAT6, AT1G56060, AT5G10980, DEX1,
AT2G19960, AT2G40590, AT5G63040, KICP-02, AT2G39280, HMG1, FAD7, CDS4, AT5G41940, AT4G27720, AT3G27283, AT1G21651, AT5G47970, ARF9, SDH7, AT1G65830, CRR1, AT4G15520, TPL, AT1G34090, FRD3, CESA4, HEXO1, ATK4, AT5G16520,
QPT, HXK3, OBP2, RLP14, AT3G26930, AT5G52050, AT1G67785, AT1G17010, AT2G22890, AT5G48655, ABCG13, AT2G07070, AT1G05920, AT4G35530, AT2G14690, AT1G09600, GPCR, AT3G14280, WIP4, AT5G14090, AT1G36078, ICME-LIKE2, AT1G29840, AT1G30590, AT4G01290,
EMB1006, VIP4, AT3G56760, BSL3, KAN3, LYM1, AT5G55860, AT3G33187, THO1, AT5G61880, AT5G19120, AT5G02650, AT5G37795, UKL5, TSK, APC10, NHD1, AT5G34871, AT5G64341, BRI1, AT3G02890, AT1G58020, AT4G06748, AT4G33080, AT1G04590,
AT1G45000, AT5G18090, AT1G18950, AT5G62720, AT2G34740, TPK2, AT5G35910, COBL1, AT1G30600, AT5G28470, AT3G43586, AT3G58020, RAD51B, GSL10, AT5G53135, AT5G15690, AT4G19250, AT5G03430, AT2G38160, AT5G51540, AT5G13970, AT1G79030, AT3G19184, AT5G10460, AT2G26840,
HKL3, AT3G10282, AT1G42350, AGP7, FRA3, AT3G55760, AT3G17830, AT1G69523, AT4G22320, AT3G26610, AT5G49945, AT5G01230, AT3G51075, AT2G46910, AT5G45113, AT1G64620, EXO70E2, AGL44, PLDP1, CLT2, RIK, AT1G36650, AT3G01790, PAP2, AT3G08980,
AT4G26120, AT5G66790, AT3G06142, GATA20, AT3G10610, FRS9, CDF3, SWP, AT2G40700, AT5G25490, AT2G37810, AT4G33180, SMT1, AT5G22390, AT2G05110, AT1G30080, AT1G80380, CBSX6, ABCB4, AT5G35023, LCR76, NGA3, ARPN, AT5G12350, AT4G29035,
AT3G03773, AT2G41415, AT3G28170, MYB46, AT5G65950, AT1G36280, AT5G55010, TAG1, AT5G22840, ABCG21, CYP94D1, AT2G17830, AT2G35850, SUS1, AT3G22550, TL29, AT4G10080, AT3G26770, HSP93-III, AT3G53850, AT4G01860, GAMT1, SOS4, AT4G36120, ZIP6,
AT4G02120, AT3G27120, AT4G37080, AT3G04300, AT3G18190, RUG3, AT1G11880, HIPL2, AT1G80450, AT1G70350, AT5G52055, GrxC5, WUS, AT4G27585, AT1G67365, AT3G21530, ZFP8, AT1G13635, MIR396b, AT3G18770, TPR4, KNAT3, SCPL19, AT4G19430, AT1G07560,
AT3G26820, AT1G50120, AT4G13200, AT1G60095, AT2G47380, OBF5, MYB68, PDF2, TPK4, ATMS1, DDB1B, AT4G16140, AT1G70220, IM, AT3G48195, AT5G41310, AT2G20453, CRP4, AT2G19850, SYP112, PERK9, AT1G53030, AT1G62010, AT1G67640, AT2G33830,
AT1G35830, AT5G42860, RH36, AT5G08500, AT4G34035, AGL86, AT4G04130, AT2G21480, AT2G22520, AT5G54130, AT3G43180, AT5G54150, AT2G23940, TET10, AT3G49310, EPF2, AT1G52100, AT1G29025, AT3G02065, AT5G11810, AT1G10717, AT1G59570, ASG5, PFA-DSP2, AT3G21465,
AT2G24350, AT4G17670, AT3G58450, APRL6, AT2G27720, AT1G24265, AT1G49750, PHYA, NP2, AT2G17787, AT3G45630, AT5G27345, AT5G23110, AT3G06470, TOM40, AT4G12770, AIP3, TPS04, AT5G49580, LCR67, MGP, CLE45, AT4G10845, AT2G15240, NRPB11,
D27, AT1G10538, AT4G19095, AT4G12450, AT1G34050, AT5G64420, AT2G14630, AT4G28005, ESC, ATSYP24, AT2G10940, AT1G56150, AT5G16280, WIP5, AT5G59020, AT2G12770, AT4G35670, AT5G38396, PRN, AT3G56610, AT5G50140, AT4G23760, KRP2, CRR21, GLR2.7,
AT4G12890, WRKY12, AT1G66890, AT1G62860, UBC34, AT5G29029, MYB109, AT1G76460, WRKY32, AT2G20835, AT1G11170, AT3G46070, AT5G18800, LrgB, AT5G42645, AT5G05050, ATMRK1, ATB' DELTA, AT4G29240, HAG1, SCC3, AT1G51355, AT5G61260, AT3G59500, AT2G06080,
AT4G26701, AT1G19170, AG, AT5G16870, AT4G15820, AT5G14410, AT4G23635, VTC5, APX3, AT4G04545, AT1G76510, UMAMIT47, RNR2A, AT4G28240, AT5G56160, TPS1, SAC3C, AT1G71840, AT5G28253, MTHFR1, AT2G25100, AT2G45840, GLN1.3, AT5G25080, FD,
AT4G14020, SERAT2;1, AT4G11440, AT5G59616, AT1G27060, PEX19-2, AT1G33680, AT5G01870, AT4G23380, AT1G12440, AT1G47830, AT1G42430, AT5G42265, AT5G10745, AT3G61390, AT5G31821, ORC5, AT5G18130, AT5G67540, AT2G21920, HAK5, AT2G17110, SAUR75, AT5G42290, AT2G18940,
AT1G47970, ELF8, AT3G13190, PPD1, CUC3, MYB3R-5, AT3G29185, P58IPK, QWRF9, AT1G11540, AT3G32112, AT4G04547, AT3G31312, WRKY9, AT5G49110, AT5G54520, TT4, AT3G61678, AT2G46915, AT3G05345, AT4G30490, AT1G28100, AT1G80610, AT3G60920, AT2G37100,
AT1G27400, AT5G59900, AT1G26990, SPR1, AT4G33060, AOC3, AT3G13240, NAC070, AT2G43745, AT4G00895, HEMB1, SP1L3, AT2G01820, PSAN, OPT6, HK5, AT3G13740, AT2G17930, AT5G26300, AT2G31460, AT5G14210, AT5G15680, AT4G25410, MEE22, NRT1.8,
AT4G18030, AT1G73760, NHL1, SCPL51, SCPL45, GSTU20, AT2G32040, AT5G59170, AT2G37930, AT5G52760, AT1G29220, AT1G07650, AT4G14622, AT5G28700, AT5G04250, UPL5, RTFL2, AT3G61770, LUT2, AT2G17490, ATCSA-1, BEL1, AT2G43880, ACHT5, BARD1,
AT3G15200, AT5G05790, MTPA2, cwINV6, GONST3, AT2G10105, AT5G20181, AT1G79740, PEPKR2, AT3G11325, AT5G58110, GLU1, AT3G13680, AT5G18640, AT1G27540, AT2G12950, AT3G44810, MCM6, AT5G28900, AT5G51510, AT1G51380, AT1G79630, NIC2, ATTPS6, ARF1,
AT2G05020, AT5G20160, AT2G43090, POLGAMMA2, AT5G38565, RRC1, AT2G29970, IAA15, AT2G19410, AT1G14455, AT1G19210, AT5G18630, BGAL1, RAB8C, DAR5, AT2G30780, AT3G30247, AT4G12135, AT2G44995, AT3G58640, MIR399b, AT1G64450, AT1G66940, AT1G43310, SKdZeta,
AT3G19540, AT4G13530, AT3G28945, AT4G34975, UMAMIT40, AT3G13510, TIC40, AHP2, AT2G27290, SIP2, AT3G55070, CYP71B10, AT5G10970, AT1G20320, WNK4, AT5G37130, AT1G10417, AT2G31100, MEE23, AT5G60610, AMR1, PUP15, ASD2, AUG4, ftsh9,
AT1G09060, AT1G76170, AT2G31920, ABCG40, AT3G10910, AT2G42470, RR12, AT3G23750, AT5G37530, AT2G43720, AT3G24260, AT1G20470, AT2G14990, AT5G52950, PLDBETA2, HTA12, AT4G06549, AT2G20170, AT4G10320, AT5G19090, AT1G06149, AT3G55080, AT1G48460, AT5G49015, LpxD1,
MSH6, FQR1, AT1G49730, AT4G21216, ROC2, AT1G63860, CLE19, AT2G36200, GDI, MC1, AT5G46910, APY1, AT3G45260, AT3G22136, AT4G32560, AT3G05390, KMS1, AT5G48420, AT2G25920, OLEO4, ATSMC2, AT5G19170, AT5G10390, PP5.2, ILR3,
VEL1, AT1G08270, AT1G11160, AT1G29530, AT1G55830, SAB, WRKY70, RGXT1, AT5G28491, LTP2, XTH24, AT1G54385, NF-YA2, AT3G28830, AT3G10180, ELF7, FSD2, AT1G30690, AT2G18070, AT4G31650, AT5G56480, CHR5, CER4, AT4G19400, AT2G07213,
AT1G68940, WAK1, AT3G26872, AT1G21475, LCR66, SYTC, DUR3, AT5G12420, AT1G06450, PAB2, PMT5, AT5G19950, AT5G02540, AT2G34160, AT2G26690, AUG7, CYTC-1, AT5G04420, TBL34, AT5G06790, AT5G39330, BAM2, ACC2, AT1G50890, TAS1B,
AT1G52190, AT3G53470, XPO1B, AT3G17780, XTH12, CCR2, CPD, AT3G21080, AT1G54730, AT1G29670, AT5G13770, AT3G44760, AT1G19690, AT1G33780, AT5G09890, VRN5, AT5G37570, CHR4, TRS120, CYP86A1, MAPKKK20, AT1G55050, AT5G13260, AT3G19520, AT5G09672,
AT4G31230, AT4G10540, AT4G10470, SIGE, PRA1.A3, RPL34, AT3G52260, AT2G24780, SOUL-1, AT3G51410, AT4G14301, MLP328, AT1G68930, DRM2, AT1G36310, AT5G54200, AT3G62380, AT5G63480, AT3G15610, IAA28, AT4G06650, NHX8, AT1G61670, AT1G07380, AT3G56390,
AT1G30760, CYP705A30, FK, AT2G41960, AT1G49475, HTB9, AT3G23645, AT5G38520, BPA1, AT3G25450, AT3G44784, AT1G24220, AT3G57400, AT2G41080, AT2G34010, GPX2, MIF2, AT5G14580, AT2G28440, AT2G19550, AT1G01830, AT3G10020, AT4G35820, BB, UFD1,
AT3G26920, AT1G53345, AT5G33432, UPL4, NAMT1, AFO, AT1G19000, TTN7, AT4G07583, LOJ, ACR3, AT5G32460, AT1G24160, AT3G49055, AT1G69980, AT3G29330, AT2G05765, CYP71A15, MYB64, AT2G25570, SYP72, AT1G53810, AT1G61260, CPR1, AT3G16712,
TRM25, AT2G27090, SPO11-2, AT3G32360, AT1G71970, AT1G23770, AT2G41620, MEK1, AT3G46650, AT1G03350, AT3G43400, AT5G09290, AT4G39840, AT1G43883, AT1G63410, RTFL4, AT4G29680, AT1G20950, PKL, AT3G12180, NERD, AT3G44093, AT1G43000, AT5G36260, AZI1,
AT1G49250, VTC2, HSP17.4, AT5G49750, FRB1, RBL4, AT3G58360, AT1G17970, NAKR3, IBS1, AT3G22275, AT4G18970, CAT2, MYB52, AT1G07520, AT5G52960, AT1G02228, AT3G45420, AT3G56900, GLYR1, SURF1, AT1G63640, AT2G06760, GLY2, AT5G65030,
WAKL10, ATRER1C1, SCPL27, SIP3, CSLG2, AT4G23030, AT3G55600, AT2G23067, MYB51, AT1G70780, AT4G39760, RTL1, ABCG22, AT1G06170, AT3G24000, AT5G28824, AT2G11190, ASL9, AT4G15810, AT1G24060, AT5G35935, AT5G64090, AT2G41590, PHF1, LOH1,
P5CR, AT3G11402, AT4G08032, AT3G16560, EEL, ABCG28, EDA6, AT2G41380, AT5G56260, CLE4, AT3G42316, SIZ1, AHL19, ICS2, AT5G49220, AT2G35075, PIL2, XPB2, GTA2, HTA8, AT4G08220, RFC1, NPGR1, NIP5;1, AT1G44820,
AT5G18710, AT5G30380, emb2731, AT1G21420, LACS6, DRB2, CLC-A, LYM3, AT4G35295, ERF7, AT1G47340, CHB3, AT4G33590, AT3G59570, AT1G09310, AT3G49630, AT2G41890, AT3G17100, AT5G03490, AT5G66470, AT5G63180, AT3G60800, AT5G11070, AT4G06477, AT5G26960,
BES1, AT4G18500, AT3G20720, AT3G55310, AT5G41180, AT2G37880, AT1G67430, ICR1, AT5G03450, AT1G20823, CAX6, AT2G06922, HSFA6A, AT1G21810, AT5G07650, AT3G09990, AT2G36030, RLP26, AT5G51310, AT1G76830, AT4G04635, FLN1, AT5G12260, AT4G27510, AT3G49270,
AT1G75990, AT5G53340, AT5G34820, AT1G31370, AT1G67510, PTB1, AT3G57580, AT3G29280, LOB, AT2G18770, AT5G53635, AT2G17740, MIR844, AT3G50880, AT3G57072, SCRL16, AT3G25510, PHT2;1, AT3G28925, AT5G09443, DGAT2, ACR5, AT5G34770, AT3G58890, ABCC14,
STI, AT3G57420, REN1, AT2G22360, RGTA2, AT2G11870, AT4G11180, UGP2, AT4G10720, AT5G64780, AT4G27560, SYP81, AT3G54190, AT2G47780, BCAT-1, AT4G16610, TBL13, AT1G74770, emb2204, SERK1, ABCI13, scpl33, CID7, ADS1, ATX1,
AT5G50310, AT1G01980, AT2G36680, AT1G11730, AT1G27750, AT3G03776, FKF1, AT5G39450, SAUR9, AT2G41480, THX, AAPT1, AT5G39790, WR3, AT5G39850, HSFB4, AT4G35720, UGT78D1, AT3G12020, AT1G58130, ANNAT3, AGL81, PDLP2, AT4G17540, AT4G27020,
AT2G16340, ABCA5, AT5G09345, AT1G51970, AT3G44765, UTR6, AT2G44870, AT5G24170, MRL7, AT3G22850, MTO2, AT2G27130, SS2, AT3G48080, AT1G05730, PROPEP6, GSTF3, AT5G05720, AGO10, RVE8, EXLA3, 4CL2, AT5G28826, AT2G37670, AT1G78730,
AT1G35535, MYB90, AT5G49990, ELF4-L1, AT3G07690, AT4G33230, NRPE3B, AT2G27505, ATSPO11-1, ATDUF1, AT1G34440, AT1G53550, AT5G39010, FdC1, AT3G29725, AT3G53320, EMB2759, EXO70H5, AT5G13340, AT1G72490, OSM34, AT5G01150, CSN5B, GID1B, AT1G33530,
LAF3, AT3G13700, AT4G34265, sks16, KCR1, AT5G40490, AT1G31335, PLL4, AT1G58070, EMB3127, AT3G59180, AT5G45730, AT5G06110, LECRKA4.3, AT1G57590, AT3G62190, AT4G06637, AT5G40140, AT1G13720, AT3G17500, RPS9, AT5G37150, HB22, VTE5, AT5G28637,
AT5G34925, AT4G01330, AT3G07620, MES18, AT5G39670, AT3G22730, NAS4, AT4G25550, CYP705A20, AT3G19663, XTH8, AT3G18777, XBCP3, AT3G01740, AT5G18220, AT1G28160, AT1G62240, AT4G13680, AT5G44720, AT2G16460, AT4G01390, UGT78D3, AT2G06180, AHG2, AT5G42560,
AT5G25440, AT5G46417, AT3G19500, HBT, AT3G06335, AT3G48480, AT4G00910, SMZ, AT1G61590, UMAMIT6, RIC4, AT4G13620, AT3G48900, GRF1, AT2G18900, AT3G29195, AT1G24735, AT1G05950, AT3G43050, AT1G21070, SBH2, AT4G22754, AT3G60480, AT3G20650, MORF6,
AT2G21385, AT3G28310, UGT89B1, AT5G54148, PVA12, UCNL, AT4G19580, AT3G01300, SRF2, AT1G54610, AT1G56610, GSTU13, AT3G07250, MIR391, AT5G25820, DWA3, RABA4E, IQD22, HMGB6, AT2G30942, AT5G58680, AT5G06430, AT2G42230, ATP-PRT1, AT2G42388,
AT2G37030, TIM50, AT5G53710, MBD13, AT5G29053, ALN, AT5G24490, CER7, AT5G38980, SVB, ILP1, AT3G30122, RABG3c, AT1G21560, PBCP, AT4G13965, AT2G34300, AT1G08125, OTP70, AT2G13690, AT1G54450, AT1G49740, NPC3, RPT5B, AT1G75050,
AT1G62970, AT2G30480, LAG13, AT4G39680, ERF-1, AT5G54450, PHO1, AT2G42290, AT3G49930, AT5G42677, AT4G23540, AT1G35870, AT1G63010, ABC4, AT2G46930, AT1G29960, AT3G28480, bZIP43, OCP3, FAR4, AT5G47480, AT1G49220, AT1G50400, AT3G48760, AT3G22540,
AT3G08530, AT5G42591, AT5G47020, AGD2, AT3G13900, AT5G22850, AT2G39920, AT2G25520, AT5G61090, AT1G56310, ATB BETA, AT1G09750, AT2G38790, AT3G22710, AT1G28447, LEW3, AT1G54380, AT5G09780, GLP5, GAUT10, DGK5, AT1G44120, AT3G32387, AT3G44630, AT5G36930,
AT3G11180, RIP5, AT5G10540, AT2G33735, bZIP70, AT1G62730, AT1G10750, DEG8, GAUT15, AT4G03000, MAPKKK18, AT1G54860, UGT74F1, AT5G53800, GSA2, AT3G43726, AT1G31250, PnsL1, AT3G45935, AT3G47510, AT1G25988, AT1G68875, AT4G04957, YSL5, EMB2799,
MEE26, AT4G27100, SCL13, AT5G07310, AT1G12630, AT4G17900, ABCG24, CSI1, DFL1, CYP78A5, AT5G63230, SYP41, CNI1, AT4G33130, AT5G51390, AT5G28300, RSH1, AT5G54420, AT1G21520, AT3G26960, RABA1i, AT5G37250, AT1G11145, AT5G04520, DMS11,
SIS, MOS7, AT4G03920, AT1G46984, GORK, APT2, AT4G17453, AT3G02590, ACD32.1, AT4G32900, SPL9, AT5G53486, AT1G64710, AT3G49100, UBP1B, PHT3;2, AT4G39670, AT5G44390, MIR169k, AT4G27390, AT4G16150, AT1G33810, AT4G02250, AT2G01060, AT3G18620,
AT2G36600, SEC, AT5G12085, GONST2, AT3G56740, TMM, AT1G36110, EXP3, NAXT1, ASG1, AT3G18930, AT4G20190, AT3G26147, ABCI15, AT3G22050, ZIP5, AT5G06590, AT5G14590, AT2G07720, AT1G24360, AT5G11240, AT3G28155, Mfl1, AT5G28935, AT5G21900,
AT1G45207, CDL1, GBF6, rps15ae, AT4G05160, AT4G06589, HA9, AT2G36835, AT2G29020, AT5G66050, AT2G31725, AT5G44500, AT1G04900, AT2G23142, AT3G51710, AT1G58060, AT4G23950, PERK1, AT5G51520, CASP3, AT5G28850, LCR4, AT5G55380, AT1G05205, AT5G43100,
AT1G16250, AL5, FUT5, AT5G01595, TPS11, AT3G21338, SGB1, AT4G17098, LAX1, NAC007, AT5G19221, AT5G55460, EFR, AT1G10385, SPCH, AT3G51750, PAF2, AT5G32925, AT3G20870, AT2G42220, AT5G06490, MLO14, WRKY4, PAN, AT3G03080,
GAS41, AT3G14170, ARF2, CYCP4;1, AT5G35354, AT4G14290, AT4G08108, UCL1, SAH7, AT1G43580, AT1G14650, AT3G52110, CRK33, SDG25, ARCK1, AT1G62870, AT4G21895, CaS, CRF3, ROPGAP3, ORC6, NUB1, SCE1, PHB, AT1G29980,
AT3G27027, PUP1, EDA3, AT1G50630, AT1G03920, AT1G80040, CYP71B29, SCPL43, AT4G18000, FAB1D, AT5G26710, AT3G55640, AOC4, CPK15, AT2G15670, AT4G08090, AT4G16540, AT2G42730, NCED6, CYP71A18, HAC4, BBX12, AT3G16370, AT5G50410, AT3G05220,
LIP1, IAA29, PKp3, AT3G44850, GLR2.2, QRT3, ZIP11, ATWHY2, AGP5, AT3G53590, AT3G21351, EC1.1, APD1, AT5G22100, AT3G48230, AT2G42490, AT2G43230, AT5G07152, AT4G08871, CUL2, GAI, ALG10, AT5G01440, AT3G04980, AT4G01897,
AT3G09830, AT1G11700, GASA6, AT3G15670, AT1G56612, AT1G23450, AT4G08780, VAL3, AT1G68526, AT4G27840, RALFL32, AT1G05930, MYB81, PPC4, AT2G20250, NAI1, AT2G46670, AT5G63100, AT3G05900, AT4G35785, ABCF2, AT2G06020, AT4G08949, MEE34, EXO70A2,
PDF1.3, AT2G28320, NOXY38, UND, AT2G17695, AT4G09830, AT1G02770, AT1G01130, TRFL10, AT2G15010, CARB, AT3G09915, AtIPCS3, ZF3, BLH6, AT4G02655, AT3G42930, PDIL1-4, ML1, AT1G08610, AT5G33370, AT1G20550, MIR164a, RAD23C, ABCC6,
SDG16, ARGAH1, AT2G21690, AT4G29570, AT2G04845, AT3G05510, HAC1, AT4G23870, AT2G01250, AT1G09160, AT1G48360, AT3G54060, AT3G03826, AT5G23405, EMB3012, UFO, AT2G23230, AGO5, AT1G03710, POK, FLA20, AT5G39480, AT4G28260, AT3G21460, AT3G15180,
AT3G50520, AT4G04408, AT5G03285, AT1G22670, AT4G26390, HB32, AGL101, PEP, AT1G52560, AT3G25719, AT5G63300, AT2G33855, AT1G11175, AT5G36300, AT5G18540, AT5G06130, AT5G46190, AT1G70782, AT1G44810, AT1G64910, CPK21, AT4G38280, J8, DIR1, AT3G42850,
NDA2, LSM3B, mtACP2, RHS16, CYP76C3, SZF1, AT3G55840, AT1G29850, UGT71C4, AT3G05940, AT1G62055, AT2G24760, AT1G10990, PARC6, RAB18, AT5G42232, AT5G05010, HCC2, RHD4, AT2G45620, AT4G06553, AT2G12475, AT3G30708, AT2G05680, AT5G35720,
AT4G08580, AT3G53640, AT2G17000, PRXQ, BUD2, OTP80, BR6OX2, AT5G42092, AT4G09630, AT2G17190, AT4G02740, AT5G32450, AT3G24360, DEG12, AT1G09320, AT5G35150, ECA3, LACS8, AT1G15840, ENDO3, AT5G38870, PSKR2, PLDGAMMA1, AT5G23413, BPC7,
PAE1, MIR869, AT2G07716, NF-YB8, AT2G28940, AT2G35330, GLN1;4, PGPS2, ATBCAT-5, AT4G10060, AT1G70820, SDH2-3, AT4G13050, AT2G35180, AT2G38365, AT1G76470, TIR1, AT1G43730, AT2G22400, AT1G47946, AT1G16858, EMB2107, AT5G27980, TPR7, BGAL9,
AT5G54820, CYP706A3, AT4G16670, AT4G04276, AT3G14710, AT5G12270, CBR, AT3G43590, AT1G11930, AT3G19200, AT3G22183, MIR447c, AT1G47640, AT1G47705, VIK, ROXY1, GOS12, EXL2, VAB3, CuAO1, AT5G64910, 4CL8, CGLD27

Transcription factor: AT3G60580
